Organism: Homo sapiens
Source: miEAA, NPInter mature

microRNAs (3):
- hsa-miR-3529-5p
- hsa-miR-431-5p
- hsa-miR-379-3p

microRNA set: RP11-752G15.6
